microRNA set: HECW2
Species: Homo sapiens
Database: miEAA, NPInter mature

microRNAs (30):
- hsa-miR-509-3-5p
- hsa-miR-938
- hsa-miR-4277
- hsa-miR-412-3p
- hsa-miR-199a-3p
- hsa-miR-2116-3p
- hsa-miR-17-3p
- hsa-miR-802
- hsa-miR-1322
- hsa-miR-1265
- hsa-miR-520g-3p
- hsa-miR-509-3p
- hsa-miR-520f-3p
- hsa-miR-199b-3p
- hsa-miR-30e-3p
- hsa-miR-556-3p
- hsa-miR-30d-3p
- hsa-miR-508-3p
- hsa-miR-140-3p
- hsa-miR-3129-5p
- hsa-miR-3188
- hsa-miR-340-3p
- hsa-miR-30c-1-3p
- hsa-miR-122-3p
- hsa-miR-513a-3p
- hsa-miR-520h
- hsa-miR-873-5p
- hsa-miR-30a-3p
- hsa-miR-526b-3p
- hsa-miR-30b-3p
